HP_ABNORMAL_LEFT_VENTRICLE_MORPHOLOGY
Homo sapiens, MSigDB 2026.2.Hs, Human Phenotype Ontology

Abnormal left ventricle morphology. Any structural abnormality of the left ventricle of the heart. [https://orcid.org/0000-0002-0736-9199]

Exact source: HP:0001711

Members (156):
NEXN RIT1 SVIL POLG2 MT-TC CEP57 F8 WDR35 NPPA SDHAF1 LOX SLC25A4 ZNF462 ACTC1 FZR1 TTR TRIM63 POMT2 HADHB TNNT2 KCNJ5 JPH2 TAB2 DMD ABCC9
TPK1 ADAM17 MYPN MT-ND6 FHL1 MT-TV B3GAT3 BUB1B PIGL CACNA1D DTNA MYL3 ESPN GLRX5 WDPCP MYOZ2 TTN MT-CO2 GATA5 NAXD SDHD RYR1 TWNK TLL1 CCDC28B
MT-CYB HCN4 NRAP ZNF687 MT-TS1 COQ7 BIN1 MT-TW HADHA ACTN2 FKRP BUB3 MT-TF CYP11B1 FOCAD EMD COQ9 PSEN1 MT-TL1 NKX2-5 BBS1 INSR CYP11B2 MT-TQ SCO1
ADAMTS19 FXN MT-CO1 COX16 TRMT10C GNPTAB PLN IFIH1 SYT2 GAA MYL2 MYH6 DST TRIP13 MT-ND1 MT-ND5 ARSK NDUFS2 MYH7 NEK8 ZIC3 RNU7-1 NOTCH1 PSEN2 MOGS
CAV3 TCAP BUB1 LRPPRC EPG5 FGFR1 FBXL4 GTPBP3 MT-TH HSD11B2 GLA LZTR1 MT-TK CILK1 DBR1 ALPK3 MT-CO3 PIGA COX18 SPEG SLC25A24 FLNC MT-TL2 SGSM3 ATP6AP2
SDHB NONO MTX2 POMT1 COL1A2 MT-TS2 RRM2B ARL6 HYAL2 ROBO4 C1QBP TNNI3 SMAD3 ABCA1 BAG3 LDB3 HDAC4 GYS1 GNB2 PTPN11 SMAD6 COG1 CHST3 SCN5A POLG
ALG9 JKAMP MEN1 AIP SDHA GATA6
